# hydranencephaly

Organism: Danio rerio
Source: Alliance of Genome Resources disease annotations
Evidence codes: TAS traceable author statement

A congenital condition where the greater portions of the cerebral hemispheres and CORPUS STRIATUM are replaced by CSF and glial tissue. The meninges and the skull are well formed, which is consistent with earlier normal embryogenesis of the telencephalon. Bilateral occlusions of the internal carotid arteries in utero is a potential mechanism. Clinical features include intact brainstem reflexes without evidence of higher cortical activity. (Menkes, Textbook of Child Neurology, 5th ed, p307)

Associated genes (1):
- cep55l (centrosomal protein 55 like): implicated, TAS PMID:28264986

Further genes annotated to more specific terms (7):
flvcr2b flvcr2a slc7a1a slc7a14a slc7a1b slc7a2 zgc:175280

Identifier: DOID:4626
Synonyms: Cerebral Hemispheres, Absence, Congenital; Congenital Absence of Cerebral Hemispheres; Hemihydranencephaly; Hydranencephaly with Proliferative Vasculopathy
Parent terms: is a anencephaly
Child terms with annotated genes: multinucleated neurons, anhydramnios, renal dysplasia, cerebellar hypoplasia and hydranencephaly (1); proliferative vasculopathy and hydranencephaly-hydrocephaly syndrome (7)
